# nucleotide-excision repair factor 3 complex

Organism: Aspergillus nidulans FGSC A4
Source: Gene Ontology annotations
Aspect: cellular component
Evidence codes: IBA biological aspect of ancestor; IEA electronic annotation

One of several protein complexes involved in nucleotide-excision repair; possesses endodeoxynuclease and DNA helicase activities. In S. cerevisiae, it is composed of Rad2p and the core TFIIH-Ssl2p complex (core TFIIH is composed of Rad3p, Tfb1p, Tfb2p, Ssl1p, Tfb4p and Tfb5p. Note that Ssl2p is also called Rad25p).

Genes annotated directly (3):
- ANIA_07015 (TFIIH/NER complex subunit TFB2): part of, IEA
- ANIA_08201 (TFIIH/NER complex ATPase/helicase subunit SSL2): part of, IBA
- ANIA_09436 (TFIIH/NER complex ATP-dependent 5'-3' DNA helicase subunit RAD3): part of, IEA

Identifier: GO:0000112
Synonyms: NEF3 complex
Parent terms: is a nucleotide-excision repair complex
